Set: BL665 (ARID3A)
Species: Homo sapiens
Database: Harmonizome dataset NURSA Protein Complexes
Set type: protein complex
Association: protein-protein complex associations by identification of protein in complex recovered using IP-MS
Measurement: protein complex by immuno-precipitation followed by mass spectrometry

Genes (66):
ACTB, AHNAK, ANLN, ARAP1, ARID3A, ARID3B, CCT3, CHUK, DCD, DDX39A, DDX5, DDX52, DKC1, DSG1, DSP, EEF1A1, EXOSC10, FLNA, FUBP1, GSE1, GTF2I, HDAC1, HNRNPK, HNRNPM, HSP90AB1,
HSPA1A, HSPA1L, HSPA5, HSPA8, IKBKB, IKBKG, KDM1A, LMNA, MAD1L1, MATR3, MED13, MIOS, MKI67, MORC3, MTA3, NAT10, NOLC1, NOP2, NUCLEOLIN, NUMA1, PCBP1, PLOD3, PTBP1, RACGAP1, RBBP4,
RBM10, RBM25, RBM39, RCOR1, RUVBL2, SHKBP1, SHROOM3, SP1, TARDBP, TOP2A, TRIM28, TUBA1C, TUBB, TUBB4B, VIM, WDR24
